PMC6590918-NIHMS965515-supplement-9.xlsx-Sheet1-Supple Tab 3 Up-regulated Genes With Promoter Hypermethylation By IDH1 R132H WT
Homo sapiens, Enrichr library Rummagene signatures

Study: PMC6590918
Set type: gene sets mined from supplementary tables of open-access papers
Resource: https://rummagene.com/

Labelled up (52):
AHNAK2, ANKRD13B, ATCAY, ATP1A3, B3GALT1, BATF3, BOC, CDKN1B, CYRIA, DNAH3, DNAI3, DNAJC6, DOC2A, DOK1, DSC2, EML5, FAM89A, GAD1, GALNT16, GDF6, IGFBP2, IL6R, INA, ITGB4, KCNB1,
LAMA1, MATK, MCOLN3, MRAP2, NGEF, NLRP1, NPAS1, NPR3, PDE4A, PDGFRA, PLCH2, PRICKLE1, RRAGD, SDC2, SLC6A17, SLC6A5, SMPDL3B, TCN2, TEX15, TIPARP, TMTC1, TPD52L1, WNT2B, ZNF160, ZNF347,
ZNF665, ZNF880
